GO term: manganese ion transmembrane transporter activity
Species: Mus musculus
Database: Gene Ontology annotations
Description: Enables the transfer of manganese (Mn) ions from one side of a membrane to the other.
Identifier: GO:0005384
Parent terms: is a transition metal ion transmembrane transporter activity
Child terms with annotated genes: P-type manganese transporter activity (2); calcium:manganese antiporter activity (1)
Aspect: molecular function
Evidence codes: IBA biological aspect of ancestor; IDA direct assay; IEA electronic annotation; IMP mutant phenotype; ISO sequence orthology; ISS sequence or structural similarity

Genes annotated directly (7):
- Mmgt2 (membrane magnesium transporter 2): enables, IDA PMID:18057121
- Tmem165 (transmembrane protein 165): enables, IBA
- Slc11a2 (solute carrier family 11 (proton-coupled divalent metal ion transporters), member 2): enables, IBA; ISO; IEA
- Slc39a14 (solute carrier family 39 (zinc transporter), member 14): enables, IDA PMID:18270315; IDA PMID:21653899; ISS; IEA; 1 more
- Slc30a10 (solute carrier family 30, member 10): enables, IEA; ISO
- Trpm2 (transient receptor potential cation channel, subfamily M, member 2): enables, IDA PMID:11804595
- Slc11a1 (solute carrier family 11 (proton-coupled divalent metal ion transporters), member 1): enables, IMP (occurs in macrophage) PMID:11067873; IDA PMID:9730978; IBA; IEA; 1 more

Further genes annotated to more specific terms (2):
- Atp2c1 (ATPase, Ca++-sequestering)
- Atp2c2 (ATPase, Ca++ transporting, type 2C, member 2)
